Organism: Canis lupus familiaris
Source: Gene Ontology annotations
Aspect: molecular function
Evidence codes: IEA electronic annotation

Genes annotated directly (1):
- PSAP (prosaposin): enables, IEA

GO term: ganglioside GP1c binding
Binding to ganglioside GP1c.
Identifier: GO:1905577
Parent terms: is a carboxylic acid binding; is a ganglioside binding
